Organism: Homo sapiens
Source: Enrichr library lncHUB lncRNA Co-Expression
Set type: genes whose expression correlates most with the named gene across public RNA-seq samples
Resource: https://amp.pharm.mssm.edu/lnchub/

Genes (100):
TRMT9B, MUC15, FRMD3, BEX4, SIAE, PPP1R21, ECRG4, SNURF, ZNF540, LMBRD1, ZDHHC2, TG, TCTA, INPP5J, CCDC30, RNF180, SALL1, ZBTB4, MTCH1, RTL5, VSTM4, PLPP3, PDE8B, ZNF396, LYRM9,
REEP5, BEX2, NME5, NPNT, PEBP1, TXNL1, ZMYND12, APLP2, CFAP36, CPVL, CPQ, TMED4, NDUFA5, AFAP1L2, STK33, FBXL2, RCBTB1, ID4, AFF1, LCA5, SENP8, IFT88, PBXIP1, SNX1, SNX5,
SLC25A29, CLN5, TMT1A, TSPYL1, ANKRD42, ZSCAN18, ARMCX2, EFCAB6, CCDC28A, BDH2, GINM1, DRC11, WDR19, TMEM50B, RAPGEF3, DNAJC28, RNF146, IQUB, BBS12, HIRA, MGAT4C, KCNJ15, LCN12, TMEM245, TCTN3,
LIPG, ZNF19, STX12, BBS1, HHEX, B9D1, LPCAT2, TSHR, BORCS7, C16orf46, SLC17A5, TPMT, DNAL1, PAX8, KCNJ16, APH1B, CYB5D1, TCTN1, FSCN2, CCDC148, ZNF135, FAM47E, SLC26A4, SNRPN, NDFIP1

Gene list: LINC00271
